Echovirus 9 strain Hill polyprotein region 4
Homo sapiens, Enrichr library Virus-Host PPI P-HIPSTer 2020

Set type: human proteins that interact, or are predicted to interact, with a virus or viral protein
Resource: http://phipster.org/

Genes (50):
ARHGEF4 ATM BAG3 BRCA1 C4BPB CD46 CD55 CD8A CFH CFHR1 CFHR2 CFHR3 CFHR4 CFHR5 CSMD1 CSMD2 CSNK2A1 CSNK2A2 CTNNB1 EP300 EZR FASLG FBLN7 FN1 GABBR1
GRB2 ICAM1 LILRB1 LILRB2 NOTCH1 NPM1 PFAS SELP SFN SRC SRPK2 SRPX STAT1 STAT3 SUMO2 SVEP1 UBC VARS1 VCAM1 YWHAB YWHAE YWHAG YWHAH YWHAQ YWHAZ
